Factor: MED25 (mediator complex subunit 25)
Species: Homo sapiens
Database: ChIP-Atlas target genes
Method: ChIP-seq peaks within 1 kb of the transcription start site, averaged over public experiments; at most 1,000 genes are listed

Genes ranked by mean peak score (51):
- TRIB3 (tribbles pseudokinase 3)
- HDX (highly divergent homeobox)
- SH3TC2 (SH3 domain and tetratricopeptide repeats 2)
- SIGLEC15 (sialic acid binding Ig like lectin 15)
- PIGC (phosphatidylinositol glycan anchor biosynthesis class C)
- KCNMA1 (potassium calcium-activated channel subfamily M alpha 1)
- TRIQK (triple QxxK/R motif containing)
- WDR74 (WD repeat domain 74)
- CLDN14 (claudin 14)
- H4C3 (H4 clustered histone 3)
- NAV3 (neuron navigator 3)
- MTRNR2L8 (MT-RNR2 like 8 (pseudogene))
- H4C8 (H4 clustered histone 8)
- H4C11 (H4 clustered histone 11)
- DUSP6 (dual specificity phosphatase 6)
- MSMP (microseminoprotein, prostate associated)
- H4C15 (H4 clustered histone 15)
- H4C14 (H4 clustered histone 14)
- H4C5 (H4 clustered histone 5)
- TRIB1 (tribbles pseudokinase 1)
- SIRT4 (sirtuin 4)
- TBL1X (transducin beta like 1 X-linked)
- ETV4 (ETS variant transcription factor 4)
- H4C12 (H4 clustered histone 12)
- LY6K (lymphocyte antigen 6 family member K)
- S100A2 (S100 calcium binding protein A2)
- BHLHE40 (basic helix-loop-helix family member e40)
- SEPTIN9 (septin 9)
- S100A16 (S100 calcium binding protein A16)
- ERCC1 (ERCC excision repair 1, endonuclease non-catalytic subunit)
- H4C2 (H4 clustered histone 2)
- MTRNR2L2 (MT-RNR2 like 2 (pseudogene))
- JMJD1C (jumonji domain containing 1C)
- H3-3B (H3.3 histone B)
- PRNP (prion protein (Kanno blood group))
- NNMT (nicotinamide N-methyltransferase)
- DDIT4 (DNA damage inducible transcript 4)
- SLC33A2 (solute carrier family 33 member 2)
- MYL12A (myosin light chain 12A)
- KRT18 (keratin 18)
- H2BC4 (H2B clustered histone 4)
- H2AC6 (H2A clustered histone 6)
- PLEKHG5 (pleckstrin homology and RhoGEF domain containing G5)
- ITGB1 (integrin subunit beta 1)
- BEST3 (bestrophin 3)
- AXL (AXL receptor tyrosine kinase)
- H2BC8 (H2B clustered histone 8)
- H2AC8 (H2A clustered histone 8)
- H3C4 (H3 clustered histone 4)
- H2BC7 (H2B clustered histone 7)
- H2AC7 (H2A clustered histone 7)
